# ZNF213 (zinc finger protein 213)

Organism: Homo sapiens
Source: ChEA3 tissue library, heart
Content: genes co-expressed with the factor in samples of this tissue

Co-expressed genes (300):
USP20, EVI5L, TMEM222, ARAF, C11orf68, TBC1D13, SCAMP3, PPIL2, PPP6R2, ZNF319, ACP2, VPS26B, CCDC22, RBCK1, TBC1D10B, ZNF777, MUL1, TMEM8B, POLL, CLPTM1, TSPAN17, MON1A, ZFPL1, FAM234A, TMEM175,
GRB2, PMM1, PTPN23, MTHFSD, TBC1D17, PAF1, ABCA3, ZNF707, TMEM115, GNA11, ACTR1A, GSK3A, TSNARE1, DDRGK1, CAPZB, RNF167, C2CD2L, ZDHHC1, TESK1, MAP3K10, ABCA2, ATP6AP1, RIN3, RNF31, KAT5,
SZRD1, INPPL1, MBD1, GHDC, PYCR2, ZFAND2B, SYVN1, IFFO1, SCAF1, RELA, SNAPC4, ATG2A, COPS7A, CRAT, FCSK, AP2M1, ATP6V0C, NDOR1, ATN1, PSEN2, ANKRD54, TAB1, SNX17, ERAL1, STX4,
RABGGTA, GUK1, WDR25, ABCB8, AUP1, COASY, RAD23A, CAPNS1, CC2D1B, LRP5, TOLLIP, MGRN1, ASCC2, NCDN, TCEA2, TRMT2A, RTF2, WDR45, ADCK2, IPO13, RMDN3, LMF2, GNB2, AIFM2, STARD3,
ZFYVE21, TYK2, CMTR1, ARL8A, INO80B, IQSEC2, BAP1, GDI1, LAMTOR2, STK11IP, NPEPL1, NAA80, ABCD1, GORASP1, SHARPIN, SLC27A4, CD99L2, IGHMBP2, HECTD3, ANAPC2, ABCF2, P4HTM, MARK2, PIGT, TMED1,
CTBP1, PACSIN2, SLC35A4, TOM1, PARP3, FARSA, ZER1, NKIRAS2, PRR14, CCDC124, TFPT, MED24, HSD17B1, MANBAL, UBN1, DNAJA3, SCO2, AKT1S1, PIP5K1C, TFIP11, RHOC, RRAGA, COG4, PEX10, PNPLA6,
PCIF1, SH3BP5L, SBF1, GPR137, NCKAP5L, KLC2, PIGO, GAA, JOSD2, CLCN7, CD81, IMP4, GPS1, NATD1, DYRK1B, SMPD1, ZNF517, UROD, ARMC7, SRPRA, SLC61A1, GLI4, TBC1D10A, STOML1, TRIM26,
UBAP1, SDF4, NPLOC4, TMEM63B, CDIPT, DCTN3, INTS11, FXR2, TJAP1, GPR108, MCOLN1, MAPK3, TMEM234, MBD6, SSH3, GPX4, RXRB, ZNF446, LSM14B, AP2A2, ELL, PRDX5, TUFM, BSDC1, LRPAP1,
CYB5R3, MAP2K7, TMEM127, FAM219A, CIDECP1, GIT1, MFGE8, PITPNM1, TPRA1, MED25, CIAO3, SLC12A4, UBL7, RFX1, ACBD4, PEX5, MED15, NFKBIL1, ATP6V0B, MRPL49, TBC1D9B, NUB1, PEF1, CLPP, NAXD,
CDC37, PLEKHH3, HEXIM2, CHPF, LZTR1, TBC1D22A, POMGNT1, PPP2R5D, MEPCE, TAX1BP3, BICRA, LDLRAP1, SLC38A10, ZBTB17, ZDHHC5, PPARD, ARHGAP1, SNX15, CUEDC2, FAM50A, ACTR1B, TADA3, APBA3, RP11-343C2.11, SLC25A42,
PPM1M, PIAS3, RAB5B, DNM2, RHOG, TMEM94, GPC1, PSMC4, TMEM219, CTSD, RAB40C, GOLGA2, RABEP2, DBNL, B4GALT7, ZNF865, PIP4K2C, XAB2, TPD52L2, LRCH4, TWF2, DMAP1, ALKBH3, CUEDC1, MGAT4B,
ARHGEF17, ESS2, CCM2, BECN1, ENDOV, PRPF6, PQBP1, CD151, NADK, IDH3G, PEX16, RAB11FIP3, GET3, NUCB1, EXOC3, ARHGEF1, PANK4, MAPRE3, GPAA1, FAM3A, ZNF76, PTTG1IP, UBE2M, GAK, TMEM150A
